Gene list: PMC9170110-pgen.1010161.s048.xlsx-DEP DBP-nearestGene DBP
Species: Homo sapiens
Database: Enrichr library Rummagene transcription factors
Study: PMC9170110
Set type: gene sets mined from supplementary tables of open-access papers
Resource: https://rummagene.com/

Genes (21):
CHD6, CSTPP1, DENND1B, DNMBP, ELAVL4, FADS2, GLP2R, HDAC4, KCNG3, PGBD1, PGBD2, PROX2, RBFOX1, RCN1, RERE, SOX6, TCF4, TMEM161B, TMEM64, TUBGCP6, WASF3
